# glutamic-type peptidase activity

Organism: Bos taurus
Source: Gene Ontology annotations
Aspect: molecular function
Evidence codes: IEA electronic annotation

Catalysis of the hydrolysis of peptide bonds in a polypeptide chain by a mechanism involving a glutamate/glutamine catalytic dyad.

Genes annotated directly (1):
- ASTL (astacin like metalloendopeptidase): enables, IEA

Identifier: GO:0070002
Parent terms: is a peptidase activity
